GO term: cytoplasmic side of membrane
Species: Xenopus laevis
Database: Gene Ontology annotations
Description: The leaflet of a membrane that faces the cytoplasm, including any protein embedded in, attached to, or peripherally associated with it.
Identifier: GO:0098562
Parent terms: is a side of membrane
Child terms with annotated genes: cytoplasmic side of plasma membrane (31); cytoplasmic side of endosome membrane (1); cytoplasmic side of endoplasmic reticulum membrane (1); cytoplasmic side of lysosomal membrane (2)
Aspect: cellular component
Evidence codes: ISS sequence or structural similarity

Genes annotated directly (1):
- fkbp1a.L (FKBP prolyl isomerase 1A L homeolog): located in, ISS

Further genes annotated to more specific terms (34):
- borcs5.L (BLOC-1 related complex subunit 5 L homeolog)
- cdip1.L (cell death-inducing p53 target 1 L homeolog)
- epm2a.L (epilepsy, progressive myoclonus type 2A, Lafora disease (laforin) L homeolog)
- esyt2.L (extended synaptotagmin-like protein 2 L homeolog)
- esyt2.S (extended synaptotagmin-like protein 2 S homeolog)
- gna11.L (guanine nucleotide binding protein (G protein), alpha 11 (Gq class) L homeolog)
- gna11.S (guanine nucleotide binding protein (G protein), alpha 11 (Gq class) S homeolog)
- gna14.S (guanine nucleotide binding protein (G protein), alpha 14 S homeolog)
- gnai1.S (guanine nucleotide binding protein (G protein), alpha inhibiting activity polypeptide 1 S homeolog)
- gnai3.S (G protein subunit alpha i3 S homeolog)
- gnaq.L (guanine nucleotide binding protein (G protein), q polypeptide L homeolog)
- gnaq.S (guanine nucleotide binding protein (G protein), q polypeptide S homeolog)
- gnas.L (GNAS complex locus L homeolog)
- gnas.S (GNAS complex locus S homeolog)
- gng10.L (guanine nucleotide binding protein (G protein), gamma 10 L homeolog)
- gng10.S (guanine nucleotide binding protein (G protein), gamma 10 S homeolog)
- gng12.L (guanine nucleotide binding protein (G protein), gamma 12 L homeolog)
- gng12.S (guanine nucleotide binding protein (G protein), gamma 12 S homeolog)
- gng13.L (guanine nucleotide binding protein (G protein), gamma 13 L homeolog)
- gng13.S (guanine nucleotide binding protein (G protein), gamma 13 S homeolog)
- gng2.L (guanine nucleotide binding protein (G protein), gamma 2 L homeolog)
- gng3.S (guanine nucleotide binding protein (G protein), gamma 3 S homeolog)
- gng4.S (guanine nucleotide binding protein (G protein), gamma 4 S homeolog)
- gng5.L (guanine nucleotide binding protein (G protein), gamma 5 L homeolog)
- gng5.S (guanine nucleotide binding protein (G protein), gamma 5 S homeolog)
- gng7.L (guanine nucleotide binding protein (G protein), gamma 7 L homeolog)
- gng7.S (guanine nucleotide binding protein (G protein), gamma 7 S homeolog)
- gng8.L (guanine nucleotide binding protein (G protein), gamma 8 L homeolog)
- gngt1.L (guanine nucleotide binding protein (G protein), gamma transducing activity polypeptide 1 L homeolog)
- gngt1.S (guanine nucleotide binding protein (G protein), gamma transducing activity polypeptide 1 S homeolog)
- gngt2l.L (guanine nucleotide binding protein (G protein), gamma transducing activity polypeptide 2 like L homeolog)
- gngt2l.S (guanine nucleotide binding protein (G protein), gamma transducing activity polypeptide 2 like S homeolog)
- nphs2.L (NPHS2 podocin L homeolog)
- rgs1.L (regulator of G-protein signaling 1 L homeolog)
